Organism: Rattus norvegicus
Source: Alliance of Genome Resources disease annotations
Evidence codes: IEA electronic annotation

Associated genes (5):
- Psmb9 (proteasome 20S subunit beta 9): marker via orthology, IEA based on PSMB9 (Hsa)
- Ndufa13-ps1 (NADH:ubiquinone oxidoreductase subunit A13, pseudogene 1): implicated via orthology, IEA based on NDUFA13 (Hsa)
- Timm44 (translocase of inner mitochondrial membrane 44): implicated via orthology, IEA based on TIM44 (Sce)
- Cbx7 (chromobox 7): marker via orthology, IEA based on CBX7 (Hsa)
- Ndufa13 (NADH:ubiquinone oxidoreductase subunit A13): implicated via orthology, IEA based on NDUFA13 (Hsa)

Disease: oncocytic carcinoma of the thyroid
A thyroid gland follicular carcinoma that is characterized by the presence of large cells with eosinophilic granular cytoplasm and pleomorphic nuclei with prominent, eosinophilic nucleoli.
Identifier: DOID:8161
Synonyms: follicular thyroid cancer, Hurthle cell type; Hurthle cell carcinoma of the thyroid; Hurthle cell thyroid neoplasia; oncocytic (Hurthle-cell) carcinoma; thyroid gland Hurthle cell carcinoma; thyroid gland oncocytic carcinoma
Parent terms: is a follicular thyroid carcinoma
